Organism: Danio rerio
Source: FishEnrichr library GO Biological Process GeneRIF Predicted zscore
Set type: genes predicted for the term from their co-expression with genes already linked to it

Genes (90):
- heatr1 (HEAT repeat containing 1)
- gspt1l (G1 to S phase transition 1, like)
- smarca4a (SWI/SNF related BAF chromatin remodeling complex subunit ATPase 4a)
- cemip2 (cell migration inducing hyaluronidase 2)
- arf1 (ARF GTPase 1)
- fbn3 (fibrillin 3)
- gli2b (GLI family zinc finger 2b)
- sp7 (Sp7 transcription factor)
- efnb2b (ephrin B2b)
- sae1 (SUMO1 activating enzyme subunit 1)
- tdgf1 (teratocarcinoma-derived growth factor 1)
- cers2b (ceramide synthase 2b)
- slc16a1b (solute carrier family 16 member 1b)
- wnt5b (wingless-type MMTV integration site family, member 5b)
- inppl1a (inositol polyphosphate phosphatase like 1a)
- sall4 (spalt-like transcription factor 4)
- ybx1 (Y box binding protein 1)
- plod1a (procollagen-lysine, 2-oxoglutarate 5-dioxygenase 1a)
- ephb4b (eph receptor B4b)
- hcfc1a (host cell factor C1a)
- meox1 (mesenchyme homeobox 1)
- fzd7a (frizzled class receptor 7a)
- dag1 (dystroglycan 1)
- gata6 (GATA binding protein 6)
- cad (carbamoyl-phosphate synthetase 2, aspartate transcarbamylase, and dihydroorotase)
- frem1b (Fras1 related extracellular matrix 1b)
- prpf8 (pre-mRNA processing factor 8)
- tfap2c (transcription factor AP-2 gamma (activating enhancer binding protein 2 gamma))
- ctcf (CCCTC-binding factor (zinc finger protein))
- wnt11 (wingless-type MMTV integration site family, member 11)
- alcamb (activated leukocyte cell adhesion molecule b)
- zbtb16a (zinc finger and BTB domain containing 16a)
- col18a1a (collagen type XVIII alpha 1 chain a)
- tcf3a (transcription factor 3a)
- krt8 (keratin 8)
- csad (cysteine sulfinic acid decarboxylase)
- hmcn2 (hemicentin 2)
- prdm5 (PR domain containing 5)
- smo (smoothened, frizzled class receptor)
- sec31a (SEC31 homolog A, COPII coat complex component)
- wls (Wnt ligand secretion mediator)
- ajuba (ajuba LIM protein)
- pard6gb (par-6 family cell polarity regulator gamma b)
- gpc4 (glypican 4)
- nkx2.7 (NK2 transcription factor related 7)
- hoxc9a (homeobox C9a)
- lft1 (lefty1)
- fgfr1a (fibroblast growth factor receptor 1a)
- yap1 (Yes1 associated transcriptional regulator)
- vclb (vinculin b)
- carm1 (coactivator associated arginine methyltransferase 1)
- pax3b (paired box 3b)
- igf2bp1 (insulin like growth factor 2 mRNA binding protein 1)
- lama1 (laminin subunit alpha 1)
- panx1a (pannexin 1a)
- dld (deltaD)
- frem3 (Fras1 related extracellular matrix 3)
- ftr82 (finTRIM family, member 82)
- paics (phosphoribosylaminoimidazole carboxylase, phosphoribosylaminoimidazole succinocarboxamide synthetase)
- cyp2aa9 (cytochrome P450, family 2, subfamily AA, polypeptide 9)
- vangl2 (VANGL planar cell polarity protein 2)
- ror2 (receptor tyrosine kinase-like orphan receptor 2)
- prps1a (phosphoribosyl pyrophosphate synthetase 1A)
- sulf1 (sulfatase 1)
- mmp15b (matrix metallopeptidase 15b)
- pip5k1aa (phosphatidylinositol-4-phosphate 5-kinase, type I, alpha, a)
- greb1 (growth regulating estrogen receptor binding 1)
- myf5 (myogenic factor 5)
- has2 (hyaluronan synthase 2)
- pdgfra (platelet-derived growth factor receptor, alpha polypeptide)
- hoxb1a (homeobox B1a)
- fbl (fibrillarin rRNA 2'-O-methyltransferase)
- unc45b (unc-45 myosin chaperone B)
- hspg2 (heparan sulfate proteoglycan 2)
- lamb1a (laminin subunit beta 1a)
- efemp2a (EGF-like fibulin extracellular matrix protein 2a)
- fermt2 (FERM domain containing kindlin 2)
- akap12b (A-kinase anchoring protein 12b)
- wnt3a (wingless-type MMTV integration site family, member 3A)
- ephb4a (eph receptor B4a)
- mthfd1b (methylenetetrahydrofolate dehydrogenase (NADP+ dependent) 1b)
- amotl2a (angiomotin like 2a)
- nucleolin (nucleolin multifunctional protein)
- gli2a (GLI family zinc finger 2a)
- fgf3 (fibroblast growth factor 3)
- dvl2 (dishevelled segment polarity protein 2)
- ctnna1 (catenin alpha 1)
- wee1 (WEE1 G2 checkpoint kinase)
- gli1 (GLI family zinc finger 1)
- prickle1a (prickle homolog 1a)

Gene set: nucleotide biosynthetic process (GO:0009165)
